late meiotic recombination nodule assembly
Mus musculus, Gene Ontology annotations

During meiosis, the aggregation, arrangement and bonding together of strand exchange proteins (recombinases) to form small, electron dense structures in association with meiotic chromosomes during pachytene. Involved in the catalysis crossing over.

Identifier: GO:0042140
Parent terms: is a meiotic recombination nodule assembly
Aspect: biological process
Evidence codes: IMP mutant phenotype

Genes annotated directly (1):
- Mcmdc2 (minichromosome maintenance domain containing 2): acts upstream of or within, IMP PMID:27760146
